Organism: Rattus norvegicus
Source: Gene Ontology annotations
Aspect: biological process
Evidence codes: IEA electronic annotation; ISO sequence orthology

Genes annotated directly (1):
- Wnt11 (Wnt family member 11): involved in, IEA; ISO

Genes annotated directly: acts upstream of or within, ISO (10):
Ctnnb1 Dppa2 Dppa4 Fgf9 Fgfr1 Fgfr2 Hoxa5 Ptk7 Shh Wnt7b

GO term: lung-associated mesenchyme development
The biological process whose specific outcome is the progression of a lung-associated mesenchyme from an initial condition to its mature state. This process begins with the formation of lung-associated mesenchyme and ends with the mature structure. Lung-associated mesenchyme is the tissue made up of loosely connected mesenchymal cells in the lung.
Identifier: GO:0060484
Synonyms: lung mesenchyme development; pulmonary mesenchyme development
Parent terms: is a mesenchyme development; part of lung development
